Set: Inh L5-6 Pvalb Zfpm2-As1 (id:328)
Species: Homo sapiens
Database: Enrichr library HuBMAP ASCT plus B augmented w RNAseq Coexpression
Set type: marker genes of a cell type
Resource: https://hubmapconsortium.github.io/ccf-asct-reporter/

Genes (101):
NTRK2, PCDH17, SYNPR, RNF150, ABI2, ERC2, ADCYAP1R1, KCTD16, LSAMP, LRRTM3, ATRNL1, PTPRZ1, ANK2, SEMA6D, GUCY1A2, CNTNAP5, TRIM2, NFASC, TMEM132B, TMEM35A, SNAP25, GAP43, SRRM4, LRFN5, DENND2A,
GRIN2A, CSRNP3, ITSN1, GRIA3, GRIA2, CNTN2, MAP1B, NTRK3, SORCS1, LRCH2, FAM13C, PPFIA2, LRRC4C, NPAS3, AKAP6, RUFY3, LRRTM2, RBFOX1, MAPK4, GRIA4, DLG2, STMN2, FAT3, KALRN, ST8SIA3,
TRPM3, NOVA1, CADPS, PHYHIPL, PTPN5, CTNNA2, PREX2, PTN, UNC5C, CLVS2, PLP1, CADM3, AMER2, GRIA1, SLC35F1, SCHIP1, MAPK10, NLGN1, PTPRD, ADGRL3, STMN4, CADM2, SNAP91, OPCML, KIF1B,
NRXN3, RAB3C, LRP1B, RAPGEF4, PLPPR4, ZNF536, SLC6A1, ASTN1, ZNF423, MAP2, SLCO1C1, RUNX1T1, MAGI2, PCDH15, GPM6B, ROBO2, GRID2, ERBB4, VSTM2A, NRXN1, SCN2A, CDR1, ASXL3, GRM1, ADGRB3,
DCLK1
